Set: PMC7071268 F3
Species: Homo sapiens
Database: Enrichr library PFOCR Pathways 2023
Study: PMC7071268
Set type: genes read from a pathway figure of a published paper
Resource: https://pfocr.wikipathways.org/

Genes (13):
- BCAT2 (branched chain amino acid transaminase 2)
- CS (citrate synthase)
- FAS (Fas cell surface death receptor)
- FH (fumarate hydratase)
- FLNB (filamin B)
- G6PD (glucose-6-phosphate dehydrogenase)
- G6PDX
- GCK (glucokinase)
- MCEE (methylmalonyl-CoA epimerase)
- MMUT (methylmalonyl-CoA mutase)
- OGDH (oxoglutarate dehydrogenase)
- PC (pyruvate carboxylase)
- PCX
